GO term: medium-chain fatty aldehyde dehydrogenase (NAD+) activity
Species: Rattus norvegicus
Database: Gene Ontology annotations
Description: Catalysis of the reaction: a medium-chain fatty aldehyde + H2O + NAD+ = a medium chain fatty acid + 2 H+ + NADH.
Identifier: GO:0052814
Synonyms: medium-chain-aldehyde dehydrogenase activity
Parent terms: is a fatty aldehyde dehydrogenase (NAD+) activity
Aspect: molecular function
Evidence codes: IEA electronic annotation; ISO sequence orthology; ISS sequence or structural similarity

Genes annotated directly (1):
- Aldh3a2 (aldehyde dehydrogenase 3 family, member A2): enables, ISS; IEA; ISO

Genes annotated directly: enables, IEA (7):
Aldh7a1, Aldh3b1, Aldh1b1, Aldh9a1, Aldh2, Aldh3a1, Aldh1a1
